positive regulation of autophagosome assembly (GO:2000786)
Rattus norvegicus, miEAA, GO Annotations indirect mature

microRNAs (1):
rno-miR-30a-5p
